Organism: Rattus norvegicus
Source: Gene Ontology annotations
Aspect: molecular function
Evidence codes: IEA electronic annotation; ISO sequence orthology

Genes annotated directly (2):
- Alkbh1 (alkB homolog 1, histone H2A dioxygenase): enables, IEA; ISO
- Alkbh4: enables, ISO

GO term: DNA N6-methyladenine demethylase activity
Catalysis of the reaction: 2-oxoglutarate + an N6-methyl-2'-deoxyadenosine in DNA + O2 = a 2'-deoxyadenosine in DNA + CO2 + formaldehyde + succinate.
Identifier: GO:0141131
Synonyms: DNA N(6)-methyladenine demethylase activity
Parent terms: is a 2-oxoglutarate-dependent dioxygenase activity; is a DNA demethylase activity
